PMC6196572-13148 2018 555 MOESM8 ESM.xlsx-Prom DM CpGs-CpG Sites With Increased Methylation DMPK
Homo sapiens, Enrichr library Rummagene kinases

Study: PMC6196572
Set type: gene sets mined from supplementary tables of open-access papers
Resource: https://rummagene.com/

Genes (1281):
CRELD1, METTL25B, BLTP3A, RNF40, EPPIN-WFDC6, RUMY2, CHODL, PLXDC2, IL1RAP, FABP5, DCLRE1B, GCDH, PGC, CA13, HPGDS, GPR137C, USP5, PRX, SMIM20, WBP1L, DLG3, LEKR1, ISOC2, THEM6, COG1,
PIN4, PRKCG, NIPBL, FLYWCH2, ANG, CYP26C1, USP3, WWC2, ACIN1, ATP2A2, SNX11, RMC1, OFD1, VPS26B, PDCD6, SYNGR4, RPL26, SPIRE2, KDM4E, FAAP20, FOXF1, PARP16, SERHL, FEM1A, SLC3A2,
RRS1, AXL, TPTE2, TMEM177, H4C8, FPGS, RAP2A, STARD9, IRX3, IKBKB, TXNDC17, SETD6, CBLN4, MRPL23, GAPDH, CUTA, MOB1B, NFYA, H4C5, UBE2Q2, DAGLA, FAM120B, MPDU1, SOX11, EXTL3,
CDC42EP5, KIFC2, CARMIL1, RHOB, NFASC, GDF1, SOWAHA, ANP32B, ZNF791, MYRIP, SYT5, SNX25, ZRSR2, SNX33, PARP10, GPN1, ROMO1, RBM20, TANGO2, IL17RC, LIMD1, BMI1, PSMA5, TYW1, RFC5,
PYGB, ATP12A, SLC24A3, ATP6AP2, NBR1, PKN1, ATRAID, GOLGA7B, NDE1, MTBP, SOX7, HDAC9, SRSF3, BRI3, ATRN, SNX1, ANO9, CMTM3, BTF3L4, USP17L2, CCDC83, USP17L27, RCSD1, MIIP, ANKRD35,
FHIP1A, ZHX2, GPRIN2, NAA20, POLR2H, RASSF1, SLC2A4, H4C4, PRXL2B, CKAP2, SLC29A1, FMR1, GSPT2, S100PBP, CNTD1, CDC73, TP53INP2, CD81, ARID2, PER1, RPLP1, COMMD3-BMI1, ANKRD13A, RIMKLB, RNF166,
LDHA, ZDHHC14, UBE2E2, BTK, TSHZ1, KCNC4, DTNBP1, SPAST, TMEM63C, GNA11, PRR12, PTPRG, UST, LEO1, WDR93, CTSD, PRDM6, BRPF3, GORAB, ZFP41, RAB3IP, TROAP, LAMTOR4, SAMD15, FAS,
PRR13, FBXL15, H2BC13, LONRF3, ARV1, RAD9B, MAP3K3, ADSS1, USP17L10, SYT12, RPL34, EAF1, TAF1A, FAM234A, KLC1, DNAJB5, SULT1A3, RPN1, TARBP2, GPR25, DDX51, LRRC63, FGFR1OP2, GRHL3, RGS3,
SLC26A1, SYNE2, RUNDC3A, MMP2, TMEM50A, FCF1, NFAT5, PDE12, DIO3, ING1, LMLN, TBC1D1, H4C12, PAGR1, USP38, RABEP1, TYW1B, CXCL12, PDXDC1, DRC4, MAP4K4, THRA, ADAM8, SCPEP1, CLCNKB,
TMEM63B, PCSK9, GABARAP, KCNC3, CSNK1D, MARS2, SNRPB2, VSTM2B, ADA, RBM14, CPXCR1, SLC25A35, OGFOD2, TUBB6, IMPDH2, TUBA1C, BNIP2, IFNA4, DHRS4L2, HSP90B2P, NBL1, BNIP1, XPO7, KDM4D, PTGS1,
RUMY4, KDM4F, IFNA17, GAREM2, HMBOX1, SMCR8, YPEL3, GZF1, NUDT2, SPCS2, GNB1L, EMX1, TMEM126B, GPR6, FAR2, DENND3, SNX15, MAST4, PARP2, TMEM80, CRIP2, POLR3G, SOX8, OR51I2, MYLIP,
ZNF180, CNTNAP2, CHCHD7, FOSL2, CYB5R2, DOCK11, AP3M2, JKAMP, ABCD1, RCOR1, MZT2A, SUN1, TM6SF2, HM13, USP17L17, H4C9, CHST7, RDH11, KMT2B, FOXQ1, COQ8B, LTV1, TMEM219, RELCH, MICOS10-NBL1,
SOX9, SERPINI1, BAIAP3, OSBPL9, SFXN2, CYP27A1, SUGCT, USP17L3, CARMIL2, DGCR8, BRMS1, RND1, ZBTB18, PRR7, CCDC18, MRPL10, RPL21, TXNDC16, TIGD5, BICD1, GGA1, ITGA9, CEP43, NUB1, IFNA16,
ERBB3, TRIM36, DNAJC4, BAD, USP17L22, RAI14, PPCS, FOXP4, USP17L12, ICAM1, MAPRE2, YIPF2, GALNT2, PRDM8, YEATS4, DSG2, ALDOA, VPS37C, FBXW4, NLRP2, FARS2, MAP1LC3B2, DAAM1, MCPH1, SFRP5,
NECTIN3, HSP90B1, SRSF5, BBS4, TMEM102, INPPL1, IFNA8, MYNN, NOG, GPR50, USP8, ZFAND3, FRMD6, DEAF1, MRPL40, RHPN1, ZSWIM9, GPSM2, SLC24A1, USP17L5, FARP2, YIPF3, AP4E1, NOC2L, LARP7,
OGFRL1, DUSP23, LAMTOR2, TNS2, USP17L21, IFNA13, USP17L1, USP17L7, ZNF292, G0S2, SMC4, IFNA5, PITX3, SP140L, ADGRE2, TOP1MT, PAXX, RANBP1, ABL1, TBPL1, IER2, UCHL3, TSNAXIP1, CDHR5, NWD2,
ZNF276, GTF2IRD1, MUTYH, SLC6A5, USP17L13, USP17L8, NUP93, ARMCX4, KANK1, HSPA4, TPTE, FAM124A, MDP1, TXN2, PLEKHF2, SLC43A1, NDUFAF3, PPM1L, USP39, GUK1, FAT4, EPDR1, MZT2B, JUNB, CTSW,
ZNF880, ARHGAP11A, H2AC4, CALCA, TBXAS1, NEUROD4, RMND5B, PIAS3, CUL4A, HOXA7, ARHGEF12, CDK2AP2, INPP5E, MMP23B, B4GALT2, ARF1, TMEM260, AQP11, BAHD1, RELA, RCOR2, ISL1, GEN1, TMED3, AMHR2,
INTS11, TEX264, CBFA2T3, DOCK5, RAMACL, CDK16, COL5A1, BIVM, CABP7, WDR6, DNAAF6, SPIN1, RNASE4, ZBED6, CPB2, DNAH10, NFATC4, PDIA4, RANGRF, CLCN3, AIMP2, ULBP2, HPN, LMX1B, OGA,
ATOH1, MED30, ISCA2, H2AC8, PRKACA, GTF2H5, TRIOBP, ADRB1, USP17L26, USP30, RAB11B, SSH3, PRELID3A, EIF5B, IST1, MOCS3, TMEM208, ANTKMT, H2AC21, CDKN2C, FNDC3B, GTF3C6, VAPA, STXBP1, STAC,
MDK, EFNA4, HMGN2, RAMAC, GRK3, WDR81, COPS6, ST6GALNAC3, NAB1, LUC7L2, PKP3, EML6, MXD4, TLNRD1, CDCA2, RAP1BL, ADPRS, LRFN1, AFTPH, AMZ1, STMND1, PKIB, PRSS12, SIK2, PTH1R,
PMAIP1, SREBF2, WDR83OS, CALML3, PRXL2A, UBE3B, CYP4V2, RPS11, SERF2, CDC25B, NSDHL, GSTP1, USP17L20, PDX1, TSACC, TAAR1, AVPR1B, INTS3, HIC1, RASD2, USP17L30, NAB2, MME, RBM33, ZNF841,
ZMIZ1, IFNA6, ELK3, NAA38, KLHL32, WDR20, ESYT1, LHFPL3, PDPK2P, CNTNAP5, METRN, KLF3, GLRX5, DDX55, SPATA1, ARHGAP10, ETHE1, E2F3, BSN, RNMT, CTU2, GMPPA, LNP1, LMNB1, STXBP5,
EHBP1L1, NECAB2, FAM117B, TSPAN7, IFNA10, ZFTRAF1, MEGF8, ABITRAM, RPL3L, RPS6KB1, ULBP3, OR2L13, KLF13, MYADML2, TMEM200A, BTAF1, DLL4, TIMM13, MAP1LC3B, REPIN1, PRR14, IL17RB, EDARADD, SUZ12, PHF2,
PGLS, DLL3, SSR2, CEACAM4, LINC02210-CRHR1, AKNA, SP140, ACAN, KCNB2, NR4A1, TP73, MIMS2, TPP2, NKX1-1, ARHGAP17, SMCO3, ANKRD22, SNAP25, CEACAM3, ANKRD12, ITPKA, NEO1, HDGFL2, WWP1, TTC21A,
FZD10, IFNA14, PIKFYVE, GALNT7, CNOT2, CD82, GPS1, GATA4, ID2, ACY1, MID2, CPNE6, CLCN5, FKBP10, SHISA5, AK4, ZFP91, HHAT, ENTPD2, SUFU, ZXDC, SNRPN, ZBTB16, FOXH1, TBL1X,
DISP2, ALLC, IFNA2, HRC, BRCA2, MACF1, TRIM8, ATF3, MRM2, HOXC13, SIPA1L3, DPF2, ANAPC4, RPL4, MALT1, NDST3, PFAS, MSL3, USP17L6P, PIM3, USP17L24, MYL12A, TPM1, DRAM1, OR52R1,
HSD17B14, MGRN1, H4C2, TMUB1, IER5L, RPL10A, DPEP1, PGAP2, USP17L15, FAM219B, SULT1A1, EIF4B, DCST2, ESAM, CELF5, TMEM42, SENP2, ASIC1, POU4F2, ZNF277, DNAAF8, NUP50, LRRC14, SERHL2, IFRD1,
RHOA, ARMH1, CEP192, DCAKD, ATXN7, SNURF, BET1L, BPTF, EPB41L5, ADGRE5, TBL1Y, OPTN, ERBIN, SSTR5, SAMD4B, HOXB8, SKI, MED15, MED12, DRAXIN, JADE2, HSF1, KAZN, MAPK8IP3, MRPL41,
G3BP1, KCNA5, USB1, ABCD3, FOXG1, F10, PLEKHA4, ACER3, CCDC136, CHRNA7, ABHD5, SETX, SNX22, ODR4, GPX1, ABAT, USP17L11, USP17L18, UBA52, JARID2, ATF6, ACAD10, MIA3, DUOX1, CANX,
H4C6, PHACTR3, TMEM38A, ZNF580, DPYSL2, CYB5D1, HIVEP1, PRRT3, ONECUT2, CFAP68, GPBP1, CYB561D2, TPBG, SGCB, EDN1, DTX4, H4C16, MRPS34, CAPNS1, GADD45B, R3HDM1, HEMK1, PLEKHF1, DAW1, CIC,
VMA22, ULBP1, IREB2, MROH5, IFNA1, KCNH3, SLC35G1, NCAM2, LIN28B, POU3F3, SRSF12, TRMT10C, MBD6, BHLHE23, ZWILCH, VSIG2, VASP, HMGA1, PDE8A, CCDC60, CELSR3, PAX7, SPOCD1, MAGI3, SPDYA,
HSPA2, S1PR3, AP5S1, SERINC4, DFFB, SLC6A2, CHAT, NTMT1, ATP1A1, BNC1, PTPN12, GALK2, PIGW, ATAD3B, PGM1, HTT, UBE4B, SET, IFNA21, HSD17B12, ARHGEF17, GRIP1, LRSAM1, COL27A1, UROD,
DPY19L4, ARHGEF40, ARHGAP45, NKX2-2, SCYL2, H2BC5, ATL1, THAP3, ZDHHC19, RPS6KA4, FRAS1, MED18, AP1M1, FLVCR2, USP17L25, PTH2, EBAG9, NALF2, GMIP, DDX19B, MSI2, ERCC6L2, DIPK2A, HSPA4L, DAP3,
ZFYVE27, PJVK, CD151, HOXA9, CCDC97, AKAP11, NCDN, SOCS5, CD109, C1QTNF12, TMEM263, RTN4R, NFIC, MPP4, BEAN1, RBBP4, SHOC2, LIM2, F2RL1, PRRT2, BEX3, HIPK3, DIS3L, CHCHD5, DBI,
NDUFA11, DAPK1, SIRT4, USP17L4, PARP8, GLYCTK, MTFR1, ZNF267, DGKE, TACC2, ATAD3A, IFNA7, SH2B1, NPAS4, FAM149A, USP17L29, SLC44A3, AP4S1, DHRS4L1, ITPKC, ZFAND4, B3GNT4, TAB1, TRAPPC13, BCR,
INPP5F, SH2D6, VEGFA, NQO2, CEP68, RAB38, HSPB9, ARL6IP1, SH2B3, TGIF2, SMARCA5, MBD5, PAIP2, PAK1IP1, NRXN2, ADGRB1, TTC9C, TFG, CDH23, KBTBD11, NOC4L, NCOA7, ACBD4, DNAJA3, CBX2,
CLP1, FBXO7, UTP18, NSD2, ANKRD11, ENO3, SORCS2, QSER1, PAN3, PPFIA3, ADAMTSL2, ENOPH1, GPR39, ARL10, CDH15, KCNK3, TRIM41, VEZT, HERC3, ASH2L, PSENEN, CCDC66, LIMS2, COQ8A, ARMC7,
PTEN, KCNA10, ATAD3C, AIP, CRHR1, TNFRSF12A, DHRS13, LARGE2, ALKBH3, TCP11L1, TCTN1, MAN1C1, SS18L2, SENP3, PAK4, NFKB2, PHB2, GUF1, DLK2, SLCO3A1, SPTBN4, DDX46, MACIR, ZNF48, RADIL,
INPP5A, ONECUT3, CHN2, CCDC78, SOCS2, PDIK1L, ASPNAT, CERS1, PFKFB2, TMEM87B, SDCCAG8, BANF1, OLFM1, LZTS2, VMAC, PTCHD1, CPEB2, EME2, CAMK1D, GID8, AK4P3, PSMG2, MFSD2B, SQSTM1, MAP3K13,
USP17L28, GABPA, SLC5A5, SLC48A1, FGFRL1, LIMK1, USP17L19, H4C13, MACO1, ENPP1, ALDH16A1, CDC37L1, NFIA, NLRP7, PHPT1, B4GALNT2, MAN2A2, SCN1B, SCAI, SHANK3, NKX2-1, SMARCA4, EIF2S3, TACC1, RORB,
NTRK2, SETD5, CCS, SETSIP, FDFT1, GSX2, CLCNKA, MYL6B, SPNS1, PAX9, PLCB4, TEX29, EIF2S3B, TCP11L2, HES1, CDKN1B, NAA30, PSMD14, ESRRA, RMI1, FBXL19, TTC4, EIF3H, ALOX12B, NEDD4L,
PDPK1, ARMC8, EPPIN, SS18L1, TLE6, ZNF503, KCNS2, METTL25, RUNX3, PDK3, ZNF385A, LHX8, PLEKHM2, COMMD6, CIBAR1, ZRSR2P1, RREB1, NRARP, COX20, CARM1, CTHRC1, PTGER4, DDX3X, H4C15, TAF6L,
FIG4, SMAD6, IL15, PTMS, NUDT16L1, RAMP2, SNRNP25, BYSL, INHBB, INCA1, GDA, GPRC5C, POLR2B, ESCO2, PTPN22, CYB5R3, MRPS2, WDFY2, MYL12B, KCNK13, SERINC2, CDH1, SLC68A1, NAGK, GAB1,
MYRF, SOBP, DDB2, IDUA, CCT7, BZW1, ARHGAP30, REST, RECQL4, INVS, TPP1, CCDC28B, GTF3C1, H4C3, SACK1B, EHBP1, RAB40C, CDH4, PITPNA, TUBA8, B4GALNT4, LRP1, ZIK1, PPP1R12B, PYGM,
SULT1A2, CNPY4, NFATC1, ZNF488, CHD8, SLC6A8, POLR1D, RABGAP1, LARP1B, UVSSA, PLD3, PPP1R37, SRMS, H4C14, EFNA1, GNG10, BICRAL, SLC30A2, STKLD1, HTATSF1, H4C1, CCAR2, CUEDC2, RUMY1, RAP1B,
DHRS4, MIER1, H1-3, EP300, UNG, FABP5P3, MTRFR, RBM14-RBM4, NR2F2, TBC1D14, EPN1, SYK, RDH10, CACNA2D3, L3MBTL2, H4C11, PDXDC2P, SP4, B3GALT6, TBX2, YBX1, DEF8, HIP1R, MXD3, RPL26L1,
CUX1, PRMT1, FKBP2, SMG7, EPS8L2, RNF220, FOXO3, MET, MRPL2, LSP1, SCAF8, UBXN10, ZNF469, SAC3D1, FRY, IFT27, CCND2, SULT1A4, PTMA, GPIHBP1, TTC27, FAM110D, SLC22A15, PSMF1, VPS11,
GJB1, AMDHD1, PSAT1, FBRS, MAPT, SPACA9, NHS, SEMA3F, SLC10A3, FAM228B, HGSNAT, YAP1, RUSC1, GAL, GPD2, LYRM1, ADAM9, TRIM67, LRRC36, IL12RB1, PHF19, S1PR1, TAFA5, PTK2B, CXXC5,
PACS1, SAXO2, UBB, SLC35A4, SSRP1, CLEC7A, IGF2BP1, ZC3H14, MGAT3, SH3GLB1, KANTR, REPS2, TSHZ3, SPPL2B, SPRY1, PSMD13, SPTBN1, IGSF9, GDF11, SKIL, RRM2, TRAF3, TEAD4, BLOC1S1, PROX1,
IPO4, TBKBP1, SRF, KCNH8, ACADM, ZNF185, GTF2H1, PKHD1L1, U2AF2, EXOSC8, PRMT5, HOXC4, KCNK7, ITGB4, C1GALT1C1, CNTN1, NPAS2, FANK1, PRKCE, ZNF449, GOLGA5, GFI1B, FGF18, NIPSNAP1, RUMY3,
SMAD1, ZNF836, ACLY, VMP1, CHRFAM7A, GRB7
